Gene-disease associations from all sources, text mining included, DisGeNET
Organism: Homo sapiens

Seed corn: HPD, HPPD
Segawa syndrome: TH, GCH1
Segmental Autonomic Dysfunction: ECE1
Segmental Ileitis: TNF
Segmental demyelination: FIG4, PLP1
Segmental myoclonic seizures: SDHA, SDHB, SDHD, CAMTA1, SDHAF1
Segmental outgrowth, lipomatosis, arteriovenous malformation, epidermal nevus syndrome: PTEN
Segmental peripheral demyelination: SH3TC2
Seizures in the newborn, refractory: KCNQ2, SCN2A
Seizures, intractable: PIGQ, ABAT, ST7, TMEM186, ST7-AS2
Self-Healing Collodion Baby: TGM1, ALOX12B, ALOXE3, CYP4F22
Self-induced vomiting: TPH2, BDNF, HTR1D, STMN1
Self-mutilation of tongue and lips due to involuntary movements: VPS13A
Sella Turcica, Bridged: PTCH1, PTCH2, SUFU
Sellar Meningioma: GH1
Sellar Region Neoplasm: AVP, NKX2-1, TTF1
Sellar lesion: BRAF, GH1
Semantic impairment: MAPT, MCIDAS
Seminal Vesicle Adenocarcinoma: KLK3
Seminoma of testis, stage 1: DNMT3L
Senile entropion: WNT2, RBM19, MBD5
Senile hyperkeratosis: APC
Senile systemic amyloidosis: TTR, ADCYAP1, MZB1
Senile systemic amyloidosis (SSA): TTR, FANCC, FAP
Senior-Loken Syndrome 1: NPHP1, TMEM218, IQCB1, TTC21B, TTC21B-AS1
Senior-Loken Syndrome 3: TMEM218, NXPH3, DNAJC13, NPHP3
Senior-Loken Syndrome 5: IQCB1, TMEM218
Sensation Disorders: PDYN
Sensation of warmth: TRPM2, TRPV1, TCEA1, TRPA1
Sense of smell altered: LPAR1
Sensitive to smells: SCN9A
Sensorineural Deafness With Mild Renal Dysfunction: BSND
Sensorineural hearing loss, progressive bilateral postlingual: CEACAM16
Sensory ataxic neuropathy: POLG, DHH, TWNK
Sensory ataxic neuropathy, dysarthria, and ophthalmoparesis: POLG, TWNK, PRICKLE2, PRICKLE2-AS1
Sensory exotropia: KIF21A
Sensory processing disorder: STS, PYCARD
Senter syndrome: GJB2, GJB6, AQP6, KIF22
Sepsis caused by Klebsiella pneumoniae: CSF3
Sepsis caused by Pseudomonas aeruginosa: CFH
